GO term: negative regulation of tumor necrosis factor (ligand) superfamily member 11 production
Species: Mus musculus
Database: Gene Ontology annotations
Description: Any process that stops, prevents or reduces the frequency, rate or extent of tumor necrosis factor (ligand) superfamily member 11 production.
Identifier: GO:2000308
Synonyms: negative regulation of RANKL production; negative regulation of TNFSF11 production
Parent terms: is a negative regulation of tumor necrosis factor superfamily cytokine production; is a regulation of tumor necrosis factor (ligand) superfamily member 11 production
Regulates: negatively regulates tumor necrosis factor (ligand) superfamily member 11 production
Aspect: biological process
Evidence codes: ISS sequence or structural similarity

Genes annotated directly (1):
- Ltf (lactotransferrin): involved in, ISS
